Organism: Canis lupus familiaris
Source: Gene Ontology annotations
Aspect: biological process
Evidence codes: IMP mutant phenotype; ISS sequence or structural similarity

Genes annotated directly (2):
- OCLN (occludin): involved in, IMP (occurs in kidney epithelial cell; part of epithelial cell migration) PMID:20152177
- RAB13 (RAB13, member RAS oncogene family): involved in, ISS

GO term: protein localization to cell leading edge
A process in which a protein is transported to, or maintained in, a location within a cell leading edge.
Identifier: GO:1902463
Synonyms: protein localisation in cell leading edge; protein localisation to cell leading edge; protein localization in cell leading edge
Parent terms: is a intracellular protein localization
